Organism: Homo sapiens
Source: Probes & Drugs

Targets (9):
- LMNA (lamin A/C): biochemical pActivity 4.75
- HSD17B10 (hydroxysteroid 17-beta dehydrogenase 10): biochemical pActivity 4.7
- ALDH1A1 (aldehyde dehydrogenase 1 family member A1): biochemical pActivity 4.6
- KDM4E (lysine demethylase 4E): biochemical pActivity 4.55
- GAA (alpha glucosidase): biochemical pActivity 4.2
- MAPT (microtubule associated protein tau): biochemical pActivity 4.7
- TP53 (tumor protein p53): biochemical pActivity 4.8
- TSHR (thyroid stimulating hormone receptor): biochemical pActivity 4.6
- FTL (ferritin light chain): biochemical pActivity 4.45

Compound: WAY-329611
